Organism: Caenorhabditis elegans
Source: WormBase phenotype annotations

Genes whose perturbation gives this phenotype (5):
- 21ur-14273 (ncRNA): (allele) WBPaper00004723
- bus-16: (allele) WBPaper00026735
- bus-18 (Lysophosphatidylinositol acyltransferase 10): (allele) WBPaper00026735
- nhr-8 (Nuclear hormone receptor family member nhr-8): (allele) WBPaper00004723
- pgp-3 (Multidrug resistance protein pgp-3): (allele) WBPaper00004723

Phenotype: colchicine hypersensitive
Animals respond to colchicine at a lower concentration or a shorter exposure compared to control animals.
Identifier: WBPhenotype:0000486
Parent terms: is a drug hypersensitive; is a chemical hypersensitive
